Organism: Homo sapiens
Source: Harmonizome dataset HMDB Metabolites of Enzymes
Set type: metabolite
Association: protein-metabolite associations by manual literature curation
Measurement: association by literature curation

Genes (34):
APOA1 APOA4 APOA5 APOB APOC3 APOE CD36 CEL CES1 CETP CPT1A CPT1B CPT2 DGAT1 DGAT2 LIPA LIPC LIPE LIPF LIPG LPL MGLL MOGAT1 MOGAT2 MOGAT3
MTTP P4HB PLB1 PNLIP PNLIPRP1 PNLIPRP2 PNPLA3 PNPLA4 SLC27A1

Gene set: TG(24:0/20:3(5Z,8Z,11Z)/20:3(5Z,8Z,11Z))
Link: http://www.hmdb.ca/metabolites/HMDB47299
